response to cytokine
Homo sapiens, Gene Ontology annotations

Any process that results in a change in state or activity of a cell or an organism (in terms of movement, secretion, enzyme production, gene expression, etc.) as a result of a cytokine stimulus.

Identifier: GO:0034097
Synonyms: response to cytokine stimulus
Parent terms: is a response to peptide
Child terms with annotated genes: response to type I interferon (91); response to type II interferon (97); response to type III interferon (10); response to tumor necrosis factor (158); response to interferon-alpha (21); response to interferon-beta (35); response to interleukin-13 (10); response to macrophage colony-stimulating factor (12); response to interleukin-3 (6); response to erythropoietin (9); response to stem cell factor (2); response to interleukin-1 (102); response to interleukin-2 (9); response to interleukin-4 (23); response to interleukin-12 (12); response to interleukin-15 (10); response to interleukin-18 (8); response to interleukin-6 (37); response to interleukin-9 (9); response to interleukin-11 (2); cellular response to cytokine stimulus (633); response to granulocyte macrophage colony-stimulating factor (10); response to interleukin-17 (23); response to interleukin-21 (1); response to interleukin-8 (7); response to interleukin-7 (8); response to leukemia inhibitory factor (10); response to chemokine (92)
Aspect: biological process
Further genes annotated only to more specific terms: 681
Evidence codes: IBA biological aspect of ancestor; IDA direct assay; IEA electronic annotation; IEP expression pattern; IMP mutant phenotype; ISS sequence or structural similarity; NAS non-traceable author statement

Genes annotated directly (21):
- ALDH1A2 (aldehyde dehydrogenase 1 family member A2): involved in, IDA PMID:18495959
- BCL2 (BCL2 apoptosis regulator): acts upstream of or within, IDA PMID:9184696
- BCL2L1 (BCL2 like 1): acts upstream of or within, IDA PMID:9184696
- CD274 (CD274 molecule): involved in, IDA PMID:17489864
- CITED1 (Cbp/p300 interacting transactivator with ED-rich tail 1): involved in, ISS; IEA
- COL3A1 (collagen type III alpha 1 chain): involved in, IDA PMID:16360482; IDA PMID:9076960
- CXCL16 (C-X-C motif chemokine ligand 16): involved in, IDA PMID:18373975; IEA
- DDOST (dolichyl-diphosphooligosaccharide--protein glycosyltransferase non-catalytic subunit): involved in, IDA PMID:9642163
- IL6R (interleukin 6 receptor): involved in, IDA PMID:2261637
- IL6ST (interleukin 6 cytokine family signal transducer): involved in, IDA PMID:2261637; IDA PMID:8999038
- ITIH4 (inter-alpha-trypsin inhibitor heavy chain 4): involved in, IEP PMID:10486281
- LIFR (LIF receptor subunit alpha): involved in, IDA PMID:8999038
- MAPKAPK2 (MAPK activated protein kinase 2): involved in, IDA PMID:8774846; IBA
- MAPKAPK3 (MAPK activated protein kinase 3): involved in, IDA PMID:8774846; IBA
- MCL1 (MCL1 apoptosis regulator, BCL2 family member): acts upstream of or within, IDA PMID:9184696
- OSMR (oncostatin M receptor): involved in, IDA PMID:8999038
- PML (PML nuclear body scaffold): involved in, IDA PMID:9412458; IEA
- SP100 (SP100 nuclear body protein): involved in, IDA PMID:11313457; IDA PMID:9412458
- SRF (serum response factor): involved in, IMP PMID:15180964; NAS PMID:3203386
- TIMP1 (TIMP metallopeptidase inhibitor 1): involved in, IBA; IEA
- TMEM102 (transmembrane protein 102): involved in, IDA PMID:17828305

Genes annotated directly: involved in, IEA (15):
MMP2, AANAT, RARA, STAT3, TRAF3IP2, IL12RB2, SCGB1A1, FOS, IKBKE, PDX1, NFKB2, CD38, GHR, NFKBIZ, SKIL

Genes annotated directly: involved in, IBA (10):
- SERPINA3 (serpin family A member 3)
- REL (REL proto-oncogene, NF-kB subunit)
- RELB (RELB proto-oncogene, NF-kB subunit)
- TIMP4 (TIMP metallopeptidase inhibitor 4)
- SELE (selectin E)
- TIMP3 (TIMP metallopeptidase inhibitor 3)
- SELL (selectin L)
- TIMP2 (TIMP metallopeptidase inhibitor 2)
- SELP (selectin P)
- RELA (RELA proto-oncogene, NF-kB subunit)
